# retinitis pigmentosa 81

Organism: Drosophila melanogaster
Source: Alliance of Genome Resources disease annotations
Evidence codes: IEA electronic annotation

A retinitis pigmentosa that has material basis in homozygous mutation in the IFT43 gene on chromosome 14q24.

Associated genes (1):
- IFT43 (Intraflagellar transport 43): implicated via orthology, IEA based on IFT43 (Hsa)

Identifier: DOID:0080292
Synonyms: RP81
Parent terms: is a autosomal recessive disease; is a retinitis pigmentosa
